# thiamine binding

Organism: Xenopus tropicalis
Source: Gene Ontology annotations
Aspect: molecular function
Evidence codes: IEA electronic annotation

Binding to thiamine (vitamin B1), a water soluble vitamin present in fresh vegetables and meats, especially liver.

Genes annotated directly (1):
- tpk1 (thiamin pyrophosphokinase 1): enables, IEA

Identifier: GO:0030975
Synonyms: thiamin binding; vitamin B1 binding
Parent terms: is a vitamin binding; is a cation binding; is a alcohol binding; is a heterocyclic compound binding; is a sulfur compound binding
